Organism: Canis lupus familiaris
Source: Gene Ontology annotations
Aspect: molecular function
Evidence codes: IEA electronic annotation

Genes annotated directly (1):
- CLEC7A (C-type lectin domain containing 7A): enables, IEA

GO term: (1->3)-beta-D-glucan binding
Binding to a (1->3)-beta-D-glucan.
Identifier: GO:0001872
Synonyms: 1,3-beta-D-glucan binding
Parent terms: is a polysaccharide binding
